microRNA set: DNA ADP-ribosylation (GO:0030592)
Species: Mus musculus
Database: miEAA, GO Annotations indirect mature

microRNAs (4):
mmu-miR-709, mmu-miR-129-5p, mmu-miR-7a-5p, mmu-miR-590-3p
